# protein-N-terminal amino-acid acetyltransferase activity

Organism: Gallus gallus
Source: Gene Ontology annotations
Aspect: molecular function
Evidence codes: IBA biological aspect of ancestor; IEA electronic annotation

Catalysis of the reaction: acetyl-CoA + an N-terminal L-alpha-aminoacyl-[protein] = CoA + H+ + N-terminal Nalpha-acetyl-L-alpha-aminoacyl-[protein].

Genes annotated directly (6):
- A0A8V1AH72: enables, IBA; IEA
- NAA10 (N-alpha-acetyltransferase 10, NatA catalytic subunit): contributes to, IEA | enables, IEA; IBA
- NAA20 (N(alpha)-acetyltransferase 20, NatB catalytic subunit): enables, IBA
- NAA30 (N(alpha)-acetyltransferase 30, NatC catalytic subunit): enables, IEA; IBA
- NAA50 (N(alpha)-acetyltransferase 50, NatE catalytic subunit): enables, IBA; IEA
- NAA60 (N-alpha-acetyltransferase 60, NatF catalytic subunit): enables, IEA; IBA

Further genes annotated to more specific terms (2):
NAA40, NAT9

Identifier: GO:0004596
Synonyms: acetyl-CoA:peptide alpha-N-acetyltransferase activity; acetyl-CoA:peptide nalpha-acetyltransferase activity; nalpha-acetyltransferase activity; peptide alpha-N-acetyltransferase activity; protein N-terminal acetyltransferase activity
Parent terms: is a protein N-acetyltransferase activity
Child terms with annotated genes: protein N-terminal-methionine acetyltransferase activity (4); tubulin N-terminal-methionine acetyltransferase activity (1); protein N-terminal-serine acetyltransferase activity (1)
